# lipoate biosynthetic process

Organism: Candida albicans SC5314
Source: Gene Ontology annotations
Aspect: biological process
Evidence codes: IBA biological aspect of ancestor; IEA electronic annotation

The chemical reactions and pathways resulting in the formation of lipoate, 1,2-dithiolane-3-pentanoate, the anion derived from lipoic acid.

Genes annotated directly (1):
- LAB5 (putative lipoate synthase): acts upstream of or within, IEA | involved in, IBA

Identifier: GO:0009107
Synonyms: lipoate anabolism; lipoate biosynthesis; lipoate formation; lipoate synthesis; lipoic acid anabolism; lipoic acid biosynthesis
Parent terms: is a fatty acid biosynthetic process; is a lipoate metabolic process; is a sulfur compound biosynthetic process
